Organism: Homo sapiens
Source: Enrichr library Rummagene signatures
Set type: gene sets mined from supplementary tables of open-access papers
Resource: https://rummagene.com/

Labelled down (119):
FASN, IGFBP3, ADRB2, AKR1B1, PRSS3, SELE, PDE3A, IL2, PRKACA, CES1P1, F2, XDH, CCL2, PRSS3P2, PRSS2, STAT3, AKT1, GSR, VCAM1, SLC2A4, NCF1, ALOX5, MAPK10, F3, FOS,
PARP1, CCND1, MAPK8, RELA, IL6, GSTM1, HIF1A, CES1, EDN1, HSPB1, COL1A1, MET, PPARG, VEGFA, SERPINE1, TP53, PRKCB, DPP4, PPARD, ITGB3, ABCG2, HAS2, NOS2, CASP3, NCF1B,
EGF, CDK4, NQO1, SREBF1, ESR1, PTGS1, MMP2, AR, THBD, MMP3, ACHE, PTEN, MMP1, CASP7, MAPK14, TNF, CYP1A2, MGAM, HMOX1, PRSS1, PLAT, STAT1, CDKN2A, PLAU, CXCL10,
CAV1, IL4, PIK3CG, IL1A, MAPK1, MPO, NCF1C, IL10, GJA1, ADIPOQ, HTR2A, MMP9, GSTM5, APOB, GSTP1, UGT1A1, CD40LG, GSK3B, SLPI, NOS3, PPARA, TGFB1, CYP1A1, CRP, PTGS2,
JUN, HMGCR, IFNG, FASLG, INSR, NFE2L2, CDKN1A, IL1B, EGFR, BCL2, HSPA5, SPP1, SOD1, CYP19A1, CASP9, PTPN1, ICAM1, CASP8, MMP8

Set: PMC9204479-Table 5.xlsx-Intersection-Supplementary 2 D Intersection Of TSWN And DN
Study: PMC9204479
